abnormal susceptibility to injury induced morbidity/mortality
Mus musculus (genes given as human orthologs), Harmonizome dataset MGI Mouse Phenotype Associations 2023

differences from the expected moribund state caused by trauma, especially that by physical means (Medical Subject Headings)

Set type: phenotype
Association: gene-phenotype associations from phenotyping studies of knockout mice
Measurement: association by various assays depending on phenotype

Genes (8):
- RAB26 (RAB26, member RAS oncogene family)
- IL13RA2 (interleukin 13 receptor subunit alpha 2)
- TMEM219 (transmembrane protein 219)
- ACE2 (angiotensin converting enzyme 2)
- ADM2 (adrenomedullin 2)
- F9 (coagulation factor IX)
- C1orf54 (chromosome 1 open reading frame 54)
- ADPRS (ADP-ribosylserine hydrolase)
